Gene set: Coumarins
Species: Homo sapiens
Database: Harmonizome dataset CTD Gene-Chemical Interactions
Link: http://ctdbase.org/detail.go?type=chem&acc=D003374
Set type: chemical
Association: gene-chemical associations by manual literature curation
Measurement: association by literature curation

Genes (20):
AIFM1 RELA PARP1 CCND1 IFNG IL10 PON2 BIRC5 IL6 MCL1 VKORC1 PON3 PON1 IL1B MPO BCL2 ESR1 TNF CYP2C9 CYP2D6
